Transcription factor: NCOR2 (nuclear receptor corepressor 2) (part 1 of 3)
Species: Homo sapiens
Database: TFLink, small- and large-scale evidence

Targets (8201):
AAAS, AACS, AADAT, AAK1, AAMDC, AAR2, AARS2, AARSD1, AASDHPPT, ABCA1, ABCA10, ABCA2, ABCA3, ABCA5, ABCA7, ABCB10, ABCB11, ABCB6, ABCB8, ABCB9, ABCC10, ABCC3, ABCC5, ABCD3, ABCF1,
ABCF2, ABCF3, ABHD10, ABHD11, ABHD12, ABHD13, ABHD14A, ABHD14A-ACY1, ABHD14B, ABHD15, ABHD16A, ABHD17B, ABHD17C, ABHD2, ABHD5, ABHD6, ABI1, ABLIM1, ABR, ABRAXAS1, ABRAXAS2, ABTB1, ABTB2, ACAA1, ACAA2,
ACAD10, ACAD11, ACAD8, ACAD9, ACADM, ACADS, ACADSB, ACADVL, ACAP2, ACAT1, ACAT2, ACBD3, ACBD5, ACBD6, ACCS, ACD, ACE, ACER2, ACIN1, ACKR2, ACO1, ACO2, ACOT11, ACOT2, ACOT7,
ACOT8, ACOX1, ACOX2, ACOX3, ACP1, ACP3, ACP6, ACSBG1, ACSF2, ACSF3, ACSL1, ACSL3, ACSL6, ACSM1, ACSS2, ACSS3, ACTA2, ACTB, ACTG1, ACTL10, ACTN1, ACTN4, ACTR10, ACTR1A, ACTR2,
ACTR3, ACTR3B, ACTR6, ACTR8, ACVR1, ACVR1B, ACVR1C, ACVR2A, ACY1, ACY3, ACYP1, ACYP2, ADA2, ADAM17, ADAM19, ADAM28, ADAM9, ADAMTS15, ADAP1, ADAP2, ADAR, ADARB1, ADAT2, ADAT3, ADCK2,
ADCK5, ADCY2, ADCY3, ADCY4, ADCY6, ADCYAP1, ADD3, ADGB, ADGRB1, ADGRB2, ADGRB3, ADGRD1, ADGRE5, ADGRG1, ADGRG5, ADGRG6, ADGRL3, ADGRV1, ADH1B, ADH1C, ADH4, ADH5, ADHFE1, ADIPOR1, ADIRF,
ADISSP, ADK, ADM, ADM2, ADM5, ADNP, ADORA2A, ADPGK, ADPRHL1, ADPRS, ADSS2, AEBP1, AFAP1L2, AFDN, AFF1, AFF3, AFF4, AFG1L, AFG2A, AFG2B, AFG3L2, AFMID, AFP, AFTPH, AGAP1,
AGAP3, AGBL5, AGER, AGGF1, AGO2, AGO3, AGPAT1, AGPAT3, AGPAT4, AGPAT5, AGR2, AGRN, AGTPBP1, AGTRAP, AGXT, AHCTF1, AHCY, AHCYL1, AHCYL2, AHI1, AHRR, AHSA1, AHSA2P, AIFM1, AIFM2,
AIG1, AIMP1, AIP, AIRIM, AJUBA, AK1, AK7, AK8, AKAP1, AKAP10, AKAP11, AKAP13, AKAP3, AKAP7, AKAP8L, AKIP1, AKIRIN1, AKR1A1, AKR1C1, AKR7A2, AKT1S1, AKT2, AKTIP, ALAS1, ALB,
ALCAM, ALDH18A1, ALDH1A2, ALDH3A2, ALDH3B1, ALDH3B2, ALDH5A1, ALDH7A1, ALDOA, ALG10B, ALG11, ALG12, ALG14, ALG2, ALG3, ALG5, ALG8, ALG9, ALKBH1, ALKBH2, ALKBH3, ALKBH4, ALKBH5, ALLC, ALOXE3,
ALPI, ALPK1, ALPK2, ALS2, ALS2CL, ALYREF, AMACR, AMDHD1, AMH, AMHR2, AMIGO2, AMN1, AMOT, AMOTL2, AMPD2, AMPD3, AMPH, AMY2A, AMY2B, AMZ2, ANAPC1, ANAPC11, ANAPC13, ANAPC2, ANAPC4,
ANAPC5, ANAPC7, ANG, ANGEL1, ANGEL2, ANGPTL6, ANK3, ANKFN1, ANKHD1-EIF4EBP3, ANKIB1, ANKMY2, ANKRA2, ANKRD10, ANKRD11, ANKRD12, ANKRD13A, ANKRD13B, ANKRD13D, ANKRD17, ANKRD23, ANKRD24, ANKRD26, ANKRD28, ANKRD31, ANKRD33,
ANKRD33B, ANKRD34A, ANKRD36B, ANKRD36C, ANKRD37, ANKRD39, ANKRD40, ANKRD40CL, ANKRD46, ANKRD52, ANKRD54, ANKS1A, ANKS3, ANKS4B, ANKUB1, ANO1, ANO10, ANO4, ANO6, ANO9, ANP32B, ANPEP, ANTKMT, ANTXR2, ANXA1,
ANXA10, ANXA11, ANXA2, ANXA2R, ANXA3, ANXA4, ANXA5, ANXA7, AOAH, AOC3, AOPEP, AOX1, AP1AR, AP1B1, AP1G1, AP1G2, AP1M1, AP1M2, AP1S1, AP1S2, AP1S3, AP2B1, AP3B1, AP3B2, AP3D1,
AP3M2, AP3S2, AP4B1, AP4E1, AP4M1, AP4S1, AP5M1, AP5S1, AP5Z1, APAF1, APBA2, APBA3, APBB1IP, APBB2, APC, APEX1, APEX2, API5, APIP, APLF, APMAP, APOBEC3B, APOBR, APOC2, APOE,
APOL1, APOL3, APOLD1, APOO, APP, APRT, APTX, AQP1, AQP3, AQP6, AQP7, AQR, AR, ARAP1, ARB2A, ARC, AREG, ARF1, ARF3, ARF4, ARF5, ARF6, ARFGAP2, ARFGEF1, ARFGEF2,
ARFIP1, ARFRP1, ARGLU1, ARHGAP11A, ARHGAP11B, ARHGAP12, ARHGAP15, ARHGAP17, ARHGAP19, ARHGAP21, ARHGAP24, ARHGAP25, ARHGAP26, ARHGAP27, ARHGAP31, ARHGAP32, ARHGAP4, ARHGAP42, ARHGAP44, ARHGAP45, ARHGAP5, ARHGAP6, ARHGDIA, ARHGDIB, ARHGDIG,
ARHGEF1, ARHGEF12, ARHGEF16, ARHGEF17, ARHGEF19, ARHGEF2, ARHGEF37, ARHGEF38, ARHGEF39, ARHGEF4, ARHGEF7, ARID1A, ARID1B, ARID2, ARID4A, ARID4B, ARID5A, ARID5B, ARIH1, ARIH2, ARIH2OS, ARK2C, ARL1, ARL14EP, ARL16,
ARL2, ARL2-SNX15, ARL3, ARL4A, ARL4C, ARL5A, ARL5B, ARL6, ARL6IP1, ARL6IP4, ARL6IP5, ARL6IP6, ARL8A, ARL8B, ARMC2, ARMC5, ARMC6, ARMC8, ARMCX3, ARMCX4, ARMH1, ARMH4, ARNT, ARPC1A, ARPC2,
ARPC3, ARPC4, ARPC4-TTLL3, ARPC5, ARPC5L, ARPIN, ARPIN-AP3S2, ARPP19, ARRB1, ARRB2, ARRDC1, ARRDC2, ARRDC3, ARSA, ARSG, ART4, ARV1, ASAH1, ASB10, ASB11, ASB3, ASB7, ASB8, ASCC1, ASCC2,
ASCC3, ASCL2, ASCL5, ASDURF, ASF1B, ASH1L, ASH2L, ASIC2, ASNS, ASNSD1, ASPG, ASPH, ASPHD1, ASPM, ASPSCR1, ASS1, ASTE1, ASXL1, ASXL2, ASXL3, ATAD1, ATAD2, ATAD2B, ATAD3A, ATAD5,
ATCAY, ATE1, ATF3, ATF5, ATF6, ATF7, ATF7-NPFF, ATF7IP, ATG10, ATG101, ATG13, ATG14, ATG16L2, ATG2A, ATG2B, ATG3, ATG4B, ATG4D, ATG7, ATG9B, ATL2, ATL3, ATM, ATMIN, ATN1,
ATOSA, ATOSB, ATP10B, ATP11A, ATP11B, ATP11C, ATP13A2, ATP13A4, ATP1B1, ATP1B3, ATP23, ATP2A2, ATP2B1, ATP2C1, ATP2C2, ATP5F1B, ATP5F1C, ATP5F1D, ATP5F1E, ATP5IF1, ATP5MC1, ATP5MC2, ATP5ME, ATP5MJ, ATP5PB,
ATP5PD, ATP5PF, ATP5PO, ATP6AP1, ATP6AP1L, ATP6V0A1, ATP6V0D1, ATP6V0E1, ATP6V0E2, ATP6V1A, ATP6V1B2, ATP6V1C1, ATP6V1D, ATP6V1F, ATP6V1G1, ATP6V1G2, ATP6V1G2-DDX39B, ATP6V1H, ATP7A, ATP7B, ATP8A1, ATP8B1, ATP8B3, ATP9A, ATP9B,
ATPAF1, ATPAF2, ATPSCKMT, ATR, ATRIP, ATRN, ATRNL1, ATXN10, ATXN1L, ATXN2, ATXN2L, ATXN3, ATXN7, ATXN7L1, ATXN7L3, AUH, AUNIP, AUP1, AURKA, AURKAIP1, AURKB, AVPI1, AXIN2, AXL, AZGP1,
AZIN1, B3GALNT2, B3GALT2, B3GALT4, B3GALT6, B3GNT2, B3GNT3, B4GALT1, B4GALT2, B4GAT1, B9D1, BABAM2, BACH1, BACH2, BAD, BAG1, BAG3, BAG4, BAG6, BAHCC1, BAIAP2L2, BANK1, BANP, BAP1, BAP18,
BARD1, BARX2, BASP1, BATF, BATF2, BATF3, BAZ1B, BAZ2A, BAZ2B, BBC3, BBIP1, BBLN, BBOX1, BBS2, BBS4, BBS9, BBX, BCAR1, BCAR3, BCAS3, BCAS4, BCAT1, BCCIP, BCL10, BCL2,
BCL2A1, BCL2L1, BCL2L11, BCL2L12, BCL2L13, BCL2L14, BCL2L15, BCL2L2, BCL3, BCL6, BCL7B, BCL9, BCL9L, BCLAF1, BCO2, BCR, BCS1L, BDH2, BDKRB1, BDKRB2, BDP1, BEGAIN, BEND3, BEST3, BET1L,
BFAR, BFSP1, BHLHE40, BHMT, BICD1, BICDL1, BICRAL, BIN1, BIN2, BIRC2, BIRC3, BIRC6, BIVM, BIVM-ERCC5, BKGD, BLCAP, BLMH, BLNK, BLOC1S1, BLOC1S4, BLOC1S5, BLOC1S5-TXNDC5, BLTP3A, BMERB1, BMF,
BMP1, BMP2, BMP2K, BMP4, BMPR1A, BMS1, BNIP1, BNIP2, BNIPL, BOD1L1, BOLA1, BOLA3, BOP1, BORA, BORCS5, BORCS6, BORCS7, BORCS7-ASMT, BPGM, BPHL, BPI, BPIFB2, BPTF, BRAP, BRCA1,
BRCA2, BRD10, BRD2, BRD3, BRD4, BRD7, BRD8, BRD9, BRI3, BRI3BP, BRINP3, BRIX1, BRK1, BRMS1, BRMS1L, BRPF1, BRPF3, BRSK1, BRWD3, BSCL2, BSDC1, BSG, BST2, BTBD1, BTBD10,
BTBD18, BTBD19, BTBD3, BTBD7, BTF3L4, BTG1, BTG3, BTN2A2, BTNL8, BTRC, BUB1, BUB3, BUD13, BYSL, BZW1, BZW2, C10orf143, C11orf24, C11orf68, C11orf71, C11orf91, C11orf98, C12orf43, C12orf57, C12orf60,
C12orf76, C13orf46, C14orf119, C14orf93, C15orf61, C15orf62, C16orf54, C16orf86, C16orf95, C17orf67, C17orf75, C18orf21, C18orf32, C19orf12, C19orf25, C19orf47, C19orf48P, C19orf53, C1D, C1GALT1, C1orf105, C1orf122, C1orf159, C1orf174, C1orf21,
C1orf210, C1orf216, C1orf226, C1orf35, C1orf50, C1orf52, C1orf53, C1orf56, C1QBP, C1QL3, C1QTNF9, C1RL, C2, C20orf144, C20orf203, C21orf58, C22orf23, C22orf46P, C2CD2, C2CD2L, C2CD4A, C2CD4C, C2CD5, C2orf42, C2orf69,
C2orf76, C2orf80, C2orf92, C3orf38, C3orf52, C3orf86P, C4orf33, C4orf36, C4orf46, C5orf24, C5orf34, C5orf52, C6orf132, C6orf136, C6orf141, C6orf47, C6orf52, C6orf58, C6orf62, C6orf89, C7, C7orf25, C8G, C8orf33, C8orf44,
C8orf58, C8orf74, C9orf152, C9orf72, C9orf78, C9orf85, CA12, CA13, CA2, CA7, CAB39, CAB39L, CABIN1, CABLES2, CACFD1, CACHD1, CACNA1A, CACNA1D, CACNA2D1, CACNA2D3, CACNA2D4, CACNB1, CACNB2, CACTIN, CACUL1,
CACYBP, CADM1, CADM4, CADPS, CAGE1, CALB1, CALB2, CALCA, CALCB, CALCOCO1, CALCRL, CALD1, CALHM2, CALM1, CALM2, CALM3, CALML4, CALR, CAMK2D, CAMK2G, CAMK4, CAMKK1, CAMKK2, CAMP, CAMSAP1,
CAMSAP2, CAMTA2, CAND1, CANT1, CANX, CAP1, CAPG, CAPN1, CAPN10, CAPN11, CAPN7, CAPN8, CAPNS1, CAPRIN1, CAPRIN2, CAPS2, CAPZA1, CAPZA2, CAPZB, CARD10, CARD8, CARF, CARHSP1, CARMIL2, CARMIL3,
CARNMT1, CARS1, CARS2, CASC3, CASD1, CASK, CASKIN2, CASP3, CASP4, CASP6, CASP7, CASP8, CASP9, CASR, CAST, CASTOR1, CASZ1, CAT, CATSPERD, CATSPERG, CAV2, CBFA2T2, CBFA2T3, CBFB, CBL,
CBLB, CBLIF, CBLL1, CBLN3, CBR4, CBX2, CBX3, CBX5, CBX7, CBX8, CBY1, CCAR1, CCAR2, CCDC102A, CCDC102B, CCDC106, CCDC107, CCDC117, CCDC12, CCDC121, CCDC127, CCDC13, CCDC136, CCDC137, CCDC142,
CCDC146, CCDC148, CCDC149, CCDC15, CCDC150, CCDC157, CCDC159, CCDC163, CCDC167, CCDC171, CCDC174, CCDC175, CCDC180, CCDC183, CCDC186, CCDC191, CCDC196, CCDC24, CCDC28A, CCDC28A-AS1, CCDC28B, CCDC30, CCDC33, CCDC34, CCDC38,
CCDC40, CCDC43, CCDC47, CCDC50, CCDC57, CCDC59, CCDC6, CCDC66, CCDC68, CCDC69, CCDC7, CCDC71, CCDC77, CCDC78, CCDC80, CCDC82, CCDC85C, CCDC88A, CCDC88B, CCDC88C, CCDC9, CCDC90B, CCDC92, CCDC97, CCDC9B,
CCER1, CCHCR1, CCL18, CCL3, CCL3L1, CCL4, CCL5, CCM2, CCN5, CCNB1, CCNB2, CCND1, CCND3, CCNDBP1, CCNE2, CCNG2, CCNH, CCNI, CCNI2, CCNJ, CCNJL, CCNL1, CCNQ, CCNT2, CCPG1,
CCR6, CCRL2, CCSER1, CCSER2, CCT3, CCT5, CCT6A, CCT6B, CCT7, CCT8, CD109, CD151, CD163, CD163L1, CD164, CD180, CD19, CD1C, CD1D, CD1E, CD22, CD274, CD28, CD2AP, CD2BP2,
CD300A, CD300LF, CD37, CD40LG, CD46, CD48, CD53, CD55, CD6, CD63, CD68, CD69, CD7, CD72, CD74, CD79A, CD79B, CD81, CD82, CD86, CD8A, CD9, CDC123, CDC14A, CDC14B,
CDC16, CDC20, CDC25B, CDC25C, CDC26, CDC27, CDC37, CDC40, CDC42BPA, CDC42BPB, CDC42BPG, CDC42EP4, CDC42EP5, CDC42SE1, CDC42SE2, CDC50A, CDC50B, CDC7, CDC73, CDCA2, CDCA3, CDCA4, CDCA5, CDCA7, CDCA7L,
CDCA8, CDCP2, CDH1, CDH11, CDH15, CDH17, CDHR3, CDHR5, CDIP1, CDIPT, CDK1, CDK10, CDK11A, CDK14, CDK18, CDK19, CDK4, CDK5, CDK5R1, CDK5RAP1, CDK5RAP2, CDK5RAP3, CDK6, CDK8, CDK9,
CDKL1, CDKL3, CDKN1A, CDKN1B, CDKN2AIP, CDKN2C, CDKN2D, CDKN3, CDNF, CDON, CDPF1, CDR2, CDS1, CDS2, CDT1, CDV3, CDX1, CDX2, CDYL, CEBPA, CEBPG, CECR2, CELF1, CEMIP, CEMIP2,
CEMP1, CENATAC, CENPA, CENPB, CENPC, CENPE, CENPF, CENPH, CENPI, CENPK, CENPN, CENPO, CENPP, CENPS, CENPS-CORT, CENPT, CENPU, CEP104, CEP112, CEP120, CEP126, CEP128, CEP131, CEP135, CEP152,
CEP170B, CEP19, CEP192, CEP20, CEP250, CEP290, CEP295, CEP41, CEP43, CEP44, CEP57, CEP57L1, CEP63, CEP76, CEP78, CEP83, CEP85, CEP85L, CEP95, CEP97, CEPT1, CERS2, CES2, CES3, CES4A,
CETN2, CFAP119, CFAP161, CFAP184, CFAP20, CFAP210, CFAP251, CFAP298, CFAP298-TCP10L, CFAP410, CFAP52, CFAP53, CFAP61, CFAP68, CFAP70, CFAP73, CFAP74, CFAP96, CFAP97, CFAP97D2, CFAP99, CFB, CFDP1, CFH, CFL1,
CFL2, CFLAR, CFTR, CGGBP1, CGN, CGRRF1, CHAF1A, CHAF1B, CHAMP1, CHCHD1, CHCHD10, CHCHD3, CHCHD4, CHCHD5, CHD1, CHD2, CHD3, CHD4, CHD6, CHD7, CHD8, CHD9, CHDH, CHEK1, CHEK2,
CHERP, CHFR, CHI3L2, CHID1, CHKA, CHKB, CHKB-CPT1B, CHML, CHMP1B, CHMP2A, CHMP2B, CHMP3, CHMP4A, CHMP4B, CHMP5, CHMP7, CHORDC1, CHP1, CHRAC1, CHRNA1, CHRNA9, CHRNB1, CHST7, CHTF18, CHTF8,
CHTOP, CHURC1-FNTB, CIAO1, CIAO2B, CIAO3, CIAPIN1, CIB1, CIBAR1, CIC, CIDEB, CIITA, CILK1, CILP2, CIMIP5, CINP, CIP2A, CIPC, CIRBP, CISD1, CISD2, CISH, CITED2, CIZ1, CKAP2, CKAP2L,
CKAP5, CKB, CKLF, CKLF-CMTM1, CKS1B, CKS2, CLASP1, CLCA2, CLCC1, CLCF1, CLCN1, CLCN2, CLCN3, CLCN4, CLCN6, CLDN1, CLDN12, CLDN16, CLDN17, CLDN18, CLDN19, CLDN23, CLDN4, CLDN6, CLDN7,
CLEC16A, CLEC17A, CLEC2B, CLEC7A, CLHC1, CLIC1, CLIC4, CLIC5, CLIP1, CLIP2, CLK3, CLMB, CLN3, CLN5, CLN6, CLN8, CLNK, CLNS1A, CLOCK, CLP1, CLPB, CLPP, CLPSL1, CLPTM1L, CLSPN,
CLSTN1, CLTA, CLTB, CLTC, CLUH, CLYBL, CMAS, CMC2, CMC4, CMIP, CMPK2, CMSS1, CMTM6, CMTM7, CMTM8, CMTR1, CMTR2, CNBD2, CNBP, CNDP2, CNEP1R1, CNGA4, CNKSR3, CNNM1, CNNM3,
CNNM4, CNOT1, CNOT10, CNOT11, CNOT12, CNOT2, CNOT4, CNOT6, CNOT6L, CNOT7, CNOT8, CNOT9, CNPPD1, CNR2, CNTD1, CNTN1, CNTRL, CNTROB, COA1, COA5, COA6, COA7, COASY, COBLL1, COCH,
COG2, COG3, COG4, COG8, COIL, COL16A1, COL18A1, COL19A1, COL20A1, COL21A1, COL4A2, COL4A4, COL9A1, COL9A2, COLGALT2, COLQ, COMMD1, COMMD10, COMMD3, COMMD5, COMMD6, COMMD7, COMT, COMTD1, COP1,
COPA, COPB1, COPB2, COPE, COPG1, COPS2, COPS3, COPS4, COPS6, COPS7B, COPS9, COQ10A, COQ4, COQ5, COQ6, COQ8B, COQ9, CORO1A, CORO1C, CORO2A, CORO2B, CORO7, CORO7-PAM16, COX10, COX14,
COX15, COX17, COX18, COX20, COX4I1, COX5A, COX6B1, COX6C, COX7A2, COX7A2L, COX7C, COXFA4, COXFA4L3, CP, CPA2, CPAP, CPB2, CPD, CPEB2, CPEB3, CPEB4, CPLANE2, CPLX1, CPLX2, CPN1,
CPNE1, CPNE2, CPNE4, CPNE5, CPNE7, CPNE8, CPOX, CPS1, CPSF2, CPSF3, CPSF4, CPSF4L, CPSF6, CPSF7, CPT1A, CPT1C, CPT2, CPTP, CPVL, CRACD, CRACDL, CRACR2A, CRACR2B, CRAMP1, CRAT,
CRB3, CRBN, CRCP, CREB1, CREB3, CREB3L1, CREB3L4, CREB5, CREBBP, CREBL2, CREBRF, CRELD1, CRELD2, CREM, CRIP3, CRIPAK, CRIPTO, CRISP2, CRK, CRKL, CRLF1, CRLS1, CROCC2, CRTAP, CRTC1,
CRTC2, CRY1, CRYBA2, CRYBB2, CRYBG1, CRYBG2, CRYBG3, CRYGC, CRYL1, CRYZ, CRYZL1, CS, CSDE1, CSF1R, CSGALNACT2, CSK, CSKMT, CSN1S1, CSNK1A1, CSNK1D, CSNK1E, CSNK1G1, CSNK1G2, CSNK2A2, CSNK2B,
CSRNP1, CSRP1, CSRP2, CST9, CSTB, CSTF1, CSTF2, CSTF2T, CTBP1, CTBP2, CTDNEP1, CTDP1, CTDSP1, CTDSP2, CTDSPL, CTDSPL2, CTNNA1, CTNNB1, CTNNBIP1, CTNNBL1, CTNND1, CTR9, CTRL, CTSA, CTSB,
CTSC, CTSH, CTSV, CTSZ, CTTNBP2, CTU1, CTU2, CUEDC1, CUL1, CUL3, CUL4B, CUL5, CUL7, CUL9, CUTC, CUX1, CWC15, CWC22, CWC25, CWH43, CXCL2, CXCL8, CXCR5, CXorf38, CXorf58,
CXXC1, CXXC4, CXXC5, CYB561, CYB561A3, CYB561D1, CYB561D2, CYB5A, CYB5B, CYB5D1, CYB5D2, CYBA, CYBC1, CYC1, CYCS, CYFIP1, CYLD, CYP1A1, CYP1B1, CYP20A1, CYP26A1, CYP2B6, CYP2C8, CYP2J2, CYP2R1,
CYP2S1, CYP3A5, CYP3A7, CYP4B1, CYP4F12, CYP4F2, CYP4F3, CYP4V2, CYREN, CYRIB, CYS1, CYSLTR2, CYSRT1, CYTH1, CYTIP, DAAM1, DAB1, DAB2IP, DACH1, DAD1, DAGLA, DAGLB, DALRD3, DAPK2, DAPP1,
DARS1, DAXX, DAZAP1, DAZAP2, DAZL, DBF4, DBF4B, DBI, DBNDD1, DBNL, DBP, DCAF1, DCAF11, DCAF12, DCAF13, DCAF16, DCAF17, DCAF4, DCAF6, DCAF8, DCAKD, DCBLD2, DCC, DCDC2, DCDC2B,
DCK, DCLK1, DCLK2, DCLK3, DCLRE1A, DCLRE1B, DCLRE1C, DCP1A, DCP2, DCPH1, DCTD, DCTN4, DCTN6, DCTPP1, DCUN1D2, DCUN1D4, DCUN1D5, DDAH2, DDB1, DDB2, DDC, DDHD2, DDI2, DDIAS, DDIT4,
DDR1, DDX1, DDX10, DDX18, DDX19A, DDX23, DDX25, DDX31, DDX39A, DDX39B, DDX3X, DDX41, DDX42, DDX43, DDX46, DDX49, DDX5, DDX50, DDX51, DDX52, DDX54, DDX55, DDX59, DDX6, DDX60,
DEAF1, DECR1, DECR2, DEDD, DEDD2, DEF8, DEGS1, DEGS2, DEK, DELE1, DELEC1, DENND10, DENND1B, DENND2A, DENND2B, DENND3, DENND4A, DENND4B, DENND4C, DEPDC1B, DEPDC5, DEPTOR, DERA, DERL1, DERPC,
DESI2, DET1, DEXI, DFFB, DGAT1, DGAT2, DGCR6L, DGCR8, DGKA, DGKD, DGKH, DGKQ, DGKZ, DGLUCY, DHCR7, DHDDS, DHDH, DHFR, DHFR2, DHODH, DHRS1, DHRS12, DHRS13, DHRS3, DHRS4L2,
DHRS7, DHX15, DHX29, DHX30, DHX33, DHX34, DHX57, DHX58, DHX8, DHX9, DIAPH1, DICER1, DIDO1, DIMT1, DIP2C, DIPK2A, DIPK2B, DIS3, DIS3L2, DISC1, DISP2, DISP3, DKC1, DKK1, DKKL1,
DLAT, DLEU1, DLG1, DLG2, DLG3, DLG4, DLGAP2, DLGAP4, DLGAP5, DLK2, DLL1, DLL4, DMAC2, DMAP1, DMD, DMPK, DMTF1, DMTN, DMXL1, DNA2, DNAAF1, DNAAF10, DNAAF19, DNAAF2, DNAAF4,
DNAAF8, DNAAF9, DNAH11, DNAH3, DNAH5, DNAH7, DNAH8, DNAH9, DNAI1, DNAI4, DNAI7, DNAJA1, DNAJA2, DNAJA3, DNAJB1, DNAJB11, DNAJB12, DNAJB14, DNAJB2, DNAJB4, DNAJB5, DNAJB9, DNAJC1, DNAJC10, DNAJC11,
DNAJC13, DNAJC14, DNAJC16, DNAJC2, DNAJC21, DNAJC25, DNAJC25-GNG10, DNAJC27, DNAJC5, DNAJC6, DNAJC7, DNAJC9, DNASE1, DNASE2B, DND1, DNM1, DNM1L, DNM2, DNM3, DNMBP, DNMT1, DNPEP, DNPH1, DOC2A, DOCK1,
DOCK10, DOCK2, DOCK5, DOCK7, DOCK8, DOK1, DOK4, DOK7, DONSON, DOP1A, DOT1L, DPAGT1, DPCD, DPEP2, DPF2, DPF3, DPH2, DPH3, DPH5, DPH6, DPH7, DPM2, DPM3, DPP7, DPP8,
DPP9, DPY19L4, DPY30, DPYSL2, DPYSL4, DR1, DRAM1, DRAM2, DRAP1, DRC10, DRC11, DRC3, DRC9, DRG1, DSC2, DSCC1, DSE, DSG2, DSN1, DSP, DST, DSTN, DSTYK, DTD1, DTD2,
DTNBP1, DTWD1, DTWD2, DTX3L, DTYMK, DUOX1, DUS1L, DUS2, DUS3L, DUS4L, DUSP1, DUSP10, DUSP11, DUSP14, DUSP15, DUSP16, DUSP2, DUSP21, DUSP22, DUSP23, DUSP28, DUSP3, DUSP4, DUSP5, DUSP6,
DUSP8, DUT, DVL2, DXO, DYNC2I1, DYNLL1, DYNLRB2, DYNLT2, DYNLT2B, DYNLT4, DYRK1A, DYRK1B, DYRK2, DYRK3, DYRK4, DZANK1, DZIP3, E2F1, E2F2, E2F3, E2F5, E2F6, E2F8, E4F1, EARS2,
EBAG9, EBF1, EBF3, EBNA1BP2, ECD, ECE1, ECE2, ECH1, ECHDC1, ECHDC2, ECHS1, ECI1, ECI2, ECPAS, ECT2, EDDM13, EDEM1, EED, EEF1A1, EEF1AKMT1, EEF1AKMT2, EEF1AKMT3, EEF1AKMT4, EEF1AKMT4-ECE2, EEF1B2,
EEF1D, EEF1E1, EEF1E1-BLOC1S5, EEF1G, EEIG2, EEPD1, EFCAB14, EFCAB5, EFHB, EFHC1, EFL1, EFNA1, EFNA2, EFNA3, EFNA5, EFNB2, EFTUD2, EGF, EGLN2, EGR1, EGR2, EGR3, EHBP1L1, EHD1, EHF,
EHMT1, EI24, EID2B, EIF1, EIF1AD, EIF1B, EIF2A, EIF2AK1, EIF2AK2, EIF2B2, EIF2B4, EIF2B5, EIF2D, EIF2S1, EIF2S2, EIF2S3, EIF3A, EIF3B, EIF3D, EIF3E, EIF3G, EIF3H, EIF3J, EIF3K, EIF3M,
EIF4A1, EIF4A2, EIF4B, EIF4E, EIF4ENIF1, EIF4G1, EIF4G2, EIF4H, EIF5, EIF5A2, EIF5B, EIPR1, ELAC2, ELAPOR1, ELAPOR2, ELAVL3, ELAVL4, ELF1, ELF2, ELF4, ELK1, ELK4, ELL3, ELMO1, ELMO3,
ELMOD3, ELOA, ELOB, ELOF1, ELOVL1, ELOVL6, ELP2, ELP3, ELP5, ELP6, EMC1, EMC10, EMC2, EMC3, EMC4, EMC6, EMC7, EMC8, EMCN, EME2, EML1, EML4, EML5, EML6, EMP3,
EN1, ENAM, ENC1, ENDOG, ENDOV, ENGASE, ENKD1, ENKUR, ENO1, ENO3, ENO4, ENOPH1, ENPP2, ENPP3, ENPP4, ENPP5, ENTPD2, ENTPD6, ENTPD8, ENTREP3, ENY2, EP300, EP400P1, EPB41, EPB41L2,
EPB41L3, EPB41L4A, EPC1, EPC2, EPCAM, EPG5, EPHA1, EPHA4, EPHB2, EPHX2, EPM2A, EPM2AIP1, EPN3, EPPK1, EPRS1, EPS15, EPS15L1, EPS8, EPS8L2, EPS8L3, ERAP1, ERBB2, ERBIN, ERC1, ERCC1,
ERCC4, ERCC6, ERCC6L2, EREG, ERF, ERG, ERGIC1, ERH, ERI1, ERI2, ERI3, ERICH1, ERLEC1, ERLIN1, ERLIN2, ERLN, ERMAP, ERMARD, ERMN, ERMP1, ERO1A, ERP29, ERRFI1, ERVK3-1, ESAM,
ESCO1, ESCO2, ESF1, ESPL1, ESPN, ESPNL, ESR1, ESR2, ESRP1, ESRP2, ESRRG, ESYT1, ESYT2, ETFA, ETFBKMT, ETFDH, ETFRF1, ETS2, ETV1, ETV3, ETV4, ETV5, ETV6, EVA1C, EVI2B,
EVL, EVX1, EWSR1, EXD1, EXD3, EXO1, EXOC1, EXOC2, EXOC3, EXOC4, EXOC5, EXOC6, EXOC7, EXOC8, EXOG, EXOSC10, EXOSC2, EXOSC3, EXOSC4, EXOSC6, EXOSC7, EXOSC8, EXPH5, EXT1, EYA4,
EZH1, EZHIP, EZR, F12, F2R, F2RL2, F3, F5, FA2H, FAAH, FAAP100, FABP1, FABP6, FADS3, FAF1, FAF2, FAHD2A, FAM107B, FAM110A, FAM111A, FAM114A2, FAM117A, FAM117B, FAM120AOS, FAM120B,
FAM131A, FAM131C, FAM135A, FAM135B, FAM13A, FAM13C, FAM149A, FAM149B1, FAM151B, FAM156A, FAM161B, FAM162A, FAM174A, FAM174B, FAM174C, FAM180A, FAM184A, FAM187A, FAM193A, FAM193B, FAM199X, FAM204A, FAM20B, FAM217B, FAM219B,
FAM220A, FAM222A, FAM222B, FAM227A, FAM227B, FAM228B, FAM229B, FAM234A, FAM234B, FAM240C, FAM24B, FAM3C, FAM3D, FAM43A, FAM47E, FAM53A, FAM53C, FAM76B, FAM89B, FAM8A1, FAM91A1, FAM9B, FAN1, FANCA, FANCC,
FANCD2, FANCI, FANCL, FANCM, FAR2, FARP2, FARS2, FAS, FASN, FASTK, FASTKD1, FASTKD2, FASTKD4, FASTKD5, FAT1, FAU, FBF1, FBH1, FBLIM1, FBRS, FBRSL1, FBXL12, FBXL14, FBXL15, FBXL16,
FBXL17, FBXL19, FBXL3, FBXL4, FBXL5, FBXL6, FBXL8, FBXL9P, FBXO10, FBXO11, FBXO15, FBXO22, FBXO28, FBXO3, FBXO30, FBXO31, FBXO34, FBXO36, FBXO38, FBXO42, FBXO48, FBXO5, FBXO7, FBXO8, FBXO9,
FBXW11, FBXW2, FBXW4, FBXW5, FBXW7, FBXW8, FCER2, FCGRT, FCHO1, FCHO2, FCHSD2, FCMR, FCRL1, FCRL2, FCRLA, FCRLB, FCSK, FDFT1, FDXACB1, FEM1A, FERMT1, FERMT2, FERRY3, FEZ2, FEZF1,
FGD4, FGF13, FGF18, FGF7, FGF9, FGFR1OP2, FGFR2, FGFRL1, FGGY, FGR, FH, FHIP1B, FHL2, FICD, FIGN, FIGNL1, FIP1L1, FIRRM, FIZ1, FKBP14, FKBP15, FKBP3, FKBP4, FKBP5, FKBP7,
FKBPL, FKTN, FLAD1, FLCN, FLI1, FLII, FLOT1, FLOT2, FLVCR1, FLVCR2, FLYWCH1, FLYWCH2, FMC1, FMN1, FMO4, FMR1, FN1, FNBP4, FNDC1, FNDC11, FNDC3A, FNDC8, FNIP1, FNIP2, FNTA,
FNTB, FOCAD, FOS, FOSB, FOSL1, FOSL2, FOXA1, FOXD3, FOXF1, FOXJ3, FOXK1, FOXK2, FOXL1, FOXM1, FOXN2, FOXN3, FOXO1, FOXO3, FOXP1, FOXP2, FOXP3, FOXRED2, FPGS, FPGT, FPR1,
FRA10AC1, FRAS1, FRAT1, FRAT2, FRMD3, FRMD4B, FRMD5, FRMD6, FRMPD2, FRS2, FRS3, FRYL, FSAF1, FSCN1, FSD2, FSIP1, FSTL3, FTCDNL1, FTH1, FTL, FTSJ1, FTSJ3, FUBP1, FUBP3, FUOM,
FUS, FUT3, FUT8, FXR1, FXR2, FXYD5, FXYD7, FYB1, FYN, FYRD1, FYTTD1, FZD1, FZD4, FZD5, FZR1, G2E3, G3BP1, G3BP2, G6PC3, GAA, GAB2, GABARAP, GABARAPL1, GABPA, GABPB1,
GABPB2, GABRG1, GABRQ, GAD1, GADD45A, GADD45B, GADD45GIP1, GAK, GAL3ST4, GALC, GALE, GALK1, GALK2, GALNT10, GALNT12, GALNT13, GALNT4, GALNT6, GALNT7, GALNT8, GALNTL6, GALT, GAN, GANAB, GANC,
GAPDH, GAPVD1, GAREM1, GARIN3, GARIN5A, GARIN5B, GARNL3, GARRE1, GARS1, GART, GAS2, GAS7, GASK1B, GATA2, GATA5, GATA6, GATAD2A, GATAD2B, GATC, GATD1, GATM, GBA1, GCA, GCAT, GCC2,
GCFC2, GCHFR, GCLC, GCLM, GCM2, GCN1, GCNT3, GCSAM, GDAP1, GDAP2, GDF15, GDF5, GDI2, GDPGP1, GEM, GEMIN4, GEMIN5, GEMIN6, GEMIN7, GEN1, GET1, GET3, GET4, GFER, GFI1B,
GFM1, GFM2, GFOD1, GFOD2, GGA1, GGACT, GGCT, GGCX, GGN, GGNBP2, GGPS1, GHDC, GHITM, GHRHR, GHRL, GID4, GIGYF1, GIGYF2, GIMAP5, GIN1, GINM1, GINS1, GINS2, GINS3, GIPC2,
GIPR, GIT1, GJA3, GJB3, GJC2, GJE1, GLB1, GLCCI1, GLCE, GLE1, GLI4, GLIPR1, GLIPR1L2, GLOD4, GLRA3, GLRX5, GLT8D1, GLT8D2, GLTP, GLTPD2, GLUD1, GLUL, GLYAT, GLYATL1, GLYATL3,
GLYCTK, GM2A, GMDS, GMEB2, GMFB, GMFG, GMPPB, GMPR2, GNA14, GNAI3, GNAL, GNAS, GNAT2, GNB1, GNB1L, GNB2, GNG3, GNL1, GNPAT, GNPNAT1, GNPTG, GNRH1, GNS, GOLGA1, GOLGA2,
GOLGA3, GOLGA4, GOLGA7, GOLGA8B, GOLGB1, GOLM2, GOLPH3L, GON7, GOPC, GORASP1, GORASP2, GOSR1, GOT1, GOT2, GPA33, GPAA1, GPANK1, GPAT3, GPAT4, GPATCH2L, GPATCH3, GPATCH8, GPBAR1, GPBP1, GPBP1L1,
GPC1, GPC5, GPCPD1, GPD1L, GPD2, GPER1, GPHN, GPI, GPN1, GPN2, GPN3, GPNMB, GPR107, GPR108, GPR137, GPR146, GPR155, GPR157, GPR158, GPR15LG, GPR160, GPR161, GPR176, GPR18, GPR183
